endothelial cell apoptotic process (GO:0072577)
Rattus norvegicus, miEAA, GO Annotations indirect mature

microRNAs (3):
- rno-miR-99a-5p
- rno-miR-494-3p
- rno-miR-29b-3p
